Organism: Mus musculus
Source: Enrichr library ENCODE Histone Modifications 2015
Set type: genes marked by a histone modification in a cell type, from ChIP-seq
Resource: http://genome.ucsc.edu/ENCODE/downloads.html

Genes (1998):
0610009L18Rik 0610039K10Rik 0610040F04Rik 1110002L01Rik 1110038B12Rik 1110038F14Rik 1110059G10Rik 1500015A07Rik 1600012H06Rik 1700003D09Rik 1700034P13Rik 1700052K11Rik 1700088E04Rik 1700120C14Rik 1810009A15Rik 1810024B03Rik 1810055G02Rik 1810062G17Rik 2210408F21Rik 2210408I21Rik 2310011J03Rik 2410004B18Rik 2510039O18Rik 2610020C07Rik 2700099C18Rik
2810013P06Rik 2810408M09RIK 2900076A07Rik 4833420G17Rik 4833439L19Rik 4921524J17Rik 4930405A21Rik 4930429F24Rik 4930453N24Rik 4930473A02Rik 4930503L19Rik 4930507D05Rik 4930579G18Rik 4933405D12Rik 4933408J17Rik 4933427E11Rik 5430402O13Rik 5430405H02Rik 5430416N02Rik 6030458C11Rik 6230400D17Rik 6820431F20Rik 9130008F23Rik 9330151L19Rik 9430015G10Rik
A230020J21Rik A230056P14Rik A530013C23Rik A630066F11Rik A630072M18Rik A730017L22Rik A830052D11Rik A930005H10Rik AA543186 Aaas Aagab Aar2 Aasdhppt Aatf Abcf1 Abcf2 Abcf3 Abhd10 Abhd4 Abt1 Acad10 Acad9 Acads Acbd4 Ackr3
Acot8 Actg1 Actr1b Actr6 Adam17 Adam9 Adck5 Adcy6 Adgrl2 Adgrl3 Adh5 Adhfe1 Adpgk Adprm Adprs AF357399 Afg3l1 Afmid Agap3 Agpat1 Ahnak AI450353 AI463170 AI467606 AI506816
AI597468 AI597479 Aimp1 Aimp2 Airim Ajuba AK010878 Akap11 Akap8 Akirin1 Akr1a1 Alad Alg3 Alkbh1 Alkbh3 Alyref Anapc1 Anapc11 Anapc16 Anapc2 Anapc5 Anapc7 Angptl2 Ankib1 Ankrd11
Ankrd13c Ankrd42 Anp32a Antxr2 Anxa5 Anxa6 Ap1s1 Ap2a1 Ap2b1 Ap4s1 Ap5m1 Apex1 Apex2 Aph1a Api5 Aprt Aqp1 Aqp5 Aqr Arcn1 Arel1 Arf2 Arfgap2 Arfgef2 Arfip2 Por
Arfrp1 Arhgap1 Arhgap21 Arhgap42 Arl1 Arl14ep Arl16 Arl6ip5 Arl6ip6 Arl8b Arln Armc1 Arpc1a Arpc1b Arpc5 Arpc5l Arpp19 Arrdc3 Dok1 Arv1 Ascc1 Ascc3 Asf1b Ash1l Aspm
Asxl2 Atad2 Atad5 Atg101 Atg12 Atox1 Atp5f1c Atp5f1e Atp5mc1 Atp5me Atp5po Atp6v0a2 Atp6v1c1 Atp6v1e1 Atp9b Atpsckmt Atrip Atrn Aup1 AV051173 Avl9 AY074887 B230217O12Rik B3galt6 B3gat3
B430319G15Rik Bacc1 Bag5 Bahcc1 Banf1 BC002163 BC003965 BC005624 BC016423 BC027231 BC100451 Bcap31 Bcl2l13 Bet1l Bhlhe40 Bid Bin3 Bloc1s6 Bms1 Bod1l Bop1 Brap Brd2 Brd8 Brd9
Bricd5 Brip1 Brix1 Brpf1 Btg1 Bub1 Bub1b C130036L24Rik C1galt1c1 C1qbp Caap1 Cad Calm1 Calm3 Calu Cant1 Capza1 Card19 Carf Cast Cavin1 Cbl Cbll1 Cbx2 Cbx5
Cbx6 Ccar1 Ccdc117 Ccdc127 Ccdc137 Ccdc174 Ccdc34 Ccdc43 Ccdc71 Ccdc88a Ccl2 Ccn4 Ccnb1 Ccnd1 Ccnf Ccnk Ccnq Ccnyl1 Cct5 Cd80 Cdc123 Cdc50a Cdca5 Cdca8 Cdk11b
Cdk17 Cdk2 Cdk5rap2 Cdk6 Cdk7 Cdkn1b Cdkn2aip Cdkn2c Cds2 Cenpa Cenpk Cenpl Cenpt Cep104 Cep120 Cep152 Cep170 Cep20 Cep250 Cep295 Cep55 Cers2 Cfap119 Cfap61 Cfdp1
Cflar Champ1 Chchd1 Chd2 Chd8 Cherp Chid1 Chmp5 Chmp7 Chp1 Chst11 Ciao2b Ciapin1 Cinp Cisd2 Cited2 Ckap5 Clasrp Clcn6 Clcn7 Cldn12 Clhc1 Clic1 Clk1 Clns1a
Clpb Clptm1l Cmtr1 Cnep1r1 Cnn2 Cnnm4 Cnot10 Cnot7 Cnot8 Cnpy3 Cnst Coa7 Coa8 Cobll1 Cog2 Cog4 Cog8 Col1a2 Commd5 Commd9 Copa Cope Cops5 Cops6 Cops7a
Cops9 Coq5 Coq9 Coro1b Cox14 Cox19 Cox4i1 Cox5b Cox6a1 Cox6b1 Cox7a2 Cox7c Cplane1 Cpped1 Cpsf1 Cpsf2 Cpsf4 Cramp1 Crcp Creb1 Crnkl1 Cse1l Csnk2b Cspp1 Cstf3
Ctc1 Ctdspl2 Ctnnal1 Ctsl Ctsz Cul2 Cwc22 Cxxc1 Cyb5b Cyb5d1 Cyren D030025P21Rik D130020L05Rik D17H6S53E D330023K18Rik D330050I16Rik D730005E14Rik Dad1 Dag1 Dagla Dancr Dazap2 Dbil5 Dbnl Dcaf1
Dcaf17 Dcaf8 Dcp1a Dctn2 Dctn5 Dcun1d1 Dcun1d5 Ddit4 Ddost Ddr2 Ddx1 Ddx10 Ddx18 Ddx19a Ddx20 Ddx41 Ddx46 Ddx47 Ddx49 Ddx5 Ddx50 Ddx51 Ddx54 Ddx56 Dedd
Dennd6a Derl2 Dffb Dglucy Cit Dhx37 Dhx38 Dido1 Dlg4 Dmwd Dmxl1 Dnaja1 Dnaja3 Dnajb11 Dnajc10 Dnajc21 Dnajc30 Dnajc5 Dnm1l Dnttip1 Dock5 Dolk Dpagt1 Dph1 Dph5
Dpm2 Dpm3 Dpp8 Drap1 Drg2 Drosha Dsn1 Dtymk Dus1l Dusp11 Dusp2 Dusp3 Dusp4 Dvl3 Dxo Dync1i2 Dync2i1 Dynll1 Dyrk3 E030011O05Rik E030018B13Rik E2f7 Ebag9 Ebna1bp2 Ecd
Edc3 Edem3 Eef1a1 Eef1b2 Eef1e1 Eef1g Efnb2 Efr3a Ehbp1l1 Ehd1 Ehd2 Eid1 Eif1 Eif1a Eif1ad Eif2a Eif2b3 Eif2s2 Eif3c Eif3g Eif3h Eif3k Eif3l Eif4a1 Eif4h
Eif6 Elac2 Elob Elp3 Emc1 Emc10 Emc3 Emc4 Emc7 Eme2 Entr1 Epn1 Epn2 Eral1 Ercc2 Ercc8 Erp29 Erp44 Esd Esf1 Espl1 Ess2 Etfb Etv3 Etv6
Evl Exd1 Exo1 Exoc5 Exoc8 Exosc1 Exosc10 Exosc2 Exosc3 Exosc4 Exosc7 F2r Fabp5 Fads1 Faf2 Fam149b Fam204a Fam20b Fam216a Fam220a Fam222b Fam32a Fam53a Fam89b Fam98a
Fancb Fancd2 Fancf Farsa Fastk Fastkd3 Fau Fbxl12 Fbxl14 Fbxl18 Fbxo33 Fbxw7 Fcf1 Fdx1 Fech Fem1a Fen1 Fgf7 Fgfr1op2 Fhip2a Fhl3 Fhl4 Fhod1 Fibp Fignl1
Fkbp15 Fkbp8 Flicr Flna Flot1 Flvcr1 Fosl1 Fosl2 Fpgs Frs2 Fsaf1 Ftl1 Ftsj3 Fv1 Fxr2 G2e3 Gadd45b Gadd45g Ganab Gapdh Gart Gas5 Gatad2b Gbf1 Gclc
Gcsh Gemin4 Gemin5 Gemin7 Get1 Get3 Gfm1 Gfm2 Gfpt1 Gga1 Ggnbp2 Ggta1 Gid8 Gins1 Git2 Glb1l Gli3 Glipr2 Glo1 Glrx Glrx3 Glt28d2 Glt8d1 Glyr1 Gm10052
Cycs Gm11696 Gm12669 Gm15760 Gm15772 Gm15787 Gm16023 Gm16596 Gm16833 Gm20604 Gm4285 Gm4925 Gm5475 Gm5643 Gm6634 Gmfb Gnai2 Gnai3 Gnasas1 Gnb1 Gng10 Gnpat Gnptg Golga2 Golga3
Gosr1 Got1 Gpaa1 Gpalpp1 Gpank1 Gpatch4 Gpbp1 Gpi1 Gpn3 Gpr107 Gprc5a Gps1 Gpx4 Grk4 Grpel1 Grpel2 Grwd1 Gstz1 Gtf2f1 Gtf2h3 Gtf2h5 Gtf2ird2 Gtf3a Gtpbp10 Gucd1
Gxylt1 H2-DMa H2ax H2az1 H3f3a H3f3b H3f5 Hars1 Hars2 Has2 Has2os Haus2 Haus3 Haus6 Hcfc1r1 Hdac3 Hdgfl2 Hdhd2 Helz Herpud1 Hes1 Hgs Hif1an Hikeshi Hinfp
Hirip3 Hlx Hmbs Hmga2-ps1 Hmgn2 Hmox1 Hnrnpa1 Hnrnpc Hnrnpu Hnrnpul2 Hotair Hoxa11os Hoxa6 Hoxa9 Hs2st1 Hsf1 Hsp90aa1 Hspa13 Hspa4l Hspa5 Hspa8 Hspb8 Htra2 Hus1 Hyal2
Hycc2 Hyls1 Hyou1 Ier2 Ier3 Ier3ip1 Ier5 Ifi211 Ifnar1 Ift140 Ift20 Ift52 Ift74 Ift80 Igfbp7 Ighmbp2 Ik Ilk Imp4 Inhba Ino80dos Ino80e Ints12 Ints13 Ints15
Ints2 Iqcg Iqch Iqgap1 Irgm1 Isg20l2 Itga5 Itga7 Itpa Jag1 Jagn1 Jmjd6 Jpt2 Jrk Junb Jup Kank2 Kars1 Kat14 Kat7 Katna1 Kbtbd4 Kcnn4 Kctd10 Kctd17
Kctd20 Kctd3 Kdm2a Kdm6a Kdm6b Kif14 Kif15 Kif1c Kif20a Kif20b Kif22 Kif2c Kif5b Kifc5b Kin Sco1 Klc1 Klf10 Klf7 Klhdc10 Klhdc2 Klhdc4 Klhdc8b Klhl26 Kmt2b
Kmt5a Kntc1 Kpna1 Kpna6 Krcc1 Kri1 Krit1 Krr1 Krtcap2 Lactb2 Lamb2 Lamtor1 Lamtor2 Lamtor5 Lap3 Large1 Lats2 Lclat1 Ldah Dld Lgals1 Lgals3 Lias Lig3 Lin54
Lin9 Llph Lmf2 Lmnb2 LOC100504703 Loxl3 Lpar6 Lrrc14 Lrrc47 Lrrc4c Lrrc51 Lrrc57 Lrrc59 Lrrc8a Lsg1 Lsm2 Lsm5 Lsm6 Lsm7 Ltbp2 Ltbr Luc7l Lurap1l Lypla2 Macroh2a3
Mad1l1 Magohb Malat1 Man1b1 Manf Map2k1 Map2k2 Map2k3 Map2k3os Map3k12 Map3k7 Mapk7 Marcks Marf1 Mars1 Mars2 Mat2a Mau2 Mbd6 Mbnl2 Mbtd1 Mcm10 Mcm3 Mcm3ap Mcm4
Mcph1 Mcrs1 Mcts2 Mdh1 Me2 Med1 Med10 Med14 Med17 Med19 Med21 Med25 Med29 Med30 Med4 Med8 Memo1 Mettl13 Mettl23 Mettl25b Mettl3 Mettl8 Mfap1a Mfn2 Mfsd11
Mgat3 Mgat4b Micos10 Micu1 Mief1 Miga2 Miip Mir103-1 Mir125b-1 Mir149 Mir15a Mir15b Mir16-1 Mir16-2 Mir17 Mir17hg Mir18 Mir1894 Mir1905 Mir1931 MIR1940 Mir1942 Mir1967 Mir196a-2 Mir1982
Mir19a Mir19b-1 Mir207 Mir20a Mir21a Mir22 Mir23a Mir26b Mir27a Mir301 Mir3069 Mir3082 Mir3089 Mir3091 MIR3096 MIR3096B Mir3109 Mir345 Mir365-2 Mir423 Mir467f Mir5098 Mir5121 Mir5123 Mir5131
Mir677 Mir686 Mir706 Mir92-1 Mis12 Mlec Mmgt1 Mmp14 Mob2 Mgat2 Mon2 Morf4l1-ps1 Mospd2 Mphosph6 Mpz Mre11a Mroh8 Mrpl1 Mrpl14 Mrpl17 Mrpl18 Mrpl21 Mrpl22 Mrpl28 Mrpl32
Mrpl38 Mrpl42 Mrpl44 Mrpl45 Mrpl46 Mrpl47 Mrpl49 Mrpl51 Mrpl52 Mrpl53 Mrpl54 Mrps10 Mrps11 Mrps14 Mrps17 Mrps18b Mrps2 Mrps24 Mrps26 Mrps31 Mrps34 Mrps5 Mrps7 Mrrf Mrto4
Msh6 Msmo1 Msn Mtch1 Mtf1 Mthfsd Mtif2 Mtnap1 Mtor Mtres1 Mtrex Mtrr Mvp Mxra7 Mycbp2 Myl12b Myl6 Myo18a Myo1e Myo1c N4bp1 Naa38 Naif1 Nans Napg Nat10
Ncapd2 Ncapd3 Ncapg2 Ncaph2 Ncbp3 Ncstn Ndor1 Ndst1 Ndufa12 Ndufa2 Ndufa5 Ndufa6 Ndufa7 Ndufa9 Ndufab1 Ndufaf1 Ndufaf2 Ndufaf4 Ndufaf5 Ndufb11 Ndufb3 Ndufb5 Ndufb6 Ndufc2 Ndufs1
Ndufs2 Ndufs3 Ndufs4 Ndufs5 Ndufv2 Necap2 Nedd4l Nek6 Nelfe Nemf Neo1 Neurl4 Nfic Nfkbiz Nfrkb Nfxl1 Ngrn Nhlrc3 Nhsl3 Nif3l1 Nip7 Nipa2 Nisch Nit1 Nkiras1
Nkrf Nlk Nme2 Noc3l Nol10 Nol11 Nol12 Nolc1 Nomo1 Nop14 Nop2 Npcd Nploc4 Nprl3 Nr3c1 Nsa2 Nsd2 Nsd3 Nsmce2 Nsmce3 Nsrp1 Nsun2 Nt5m Ntmt1 Nuak1
Nuak2 Nucleolin Nudt21 Nudt5 Nuf2 Nufip1 Nufip2 Nup188 Nup35 Nup37 Nup43 Nup58 Nup88 Nxf1 Nxt1 Oat Oaz1 Oaz1-ps Ociad1 Ogfod1 Oip5os1 Ola1 Opa3 Nrp Id3
Orc2 Orc4 Orc5 Orc6 ORF61 Osbpl11 Osgep Osgin1 Ost4 Ostc Otud6b Ovca2 Oxa1l Oxld1 Pacs2 Pacsin2 Paf1 Pak2 Pakap Palb2 Pan3 Parg Park7 Parp2 Parpbp
Particl Pbdc1 Pcdh1 Pcdhgc4 Pced1a Pcgf6 Pcid2 Pcif1 Pclaf Pcmt1 Pcna Pcyt2 Pdcl3 Pdgfrb Pdia6 Pdlim1 Pdlim7 Pdpk1 Pdpn Pdrg1 Pea15a Pebp1 Pet100 Pet117 Pex13
Pex14 Pfdn2 Pfdn5 Pfdn6 Pggt1b Pgp Phaf1 Phf12 Phf20 Phf20l1 Phf23 Phf3 Phf5a Phf6 Pi4k2a Piezo1 Pigl Pign Pimreg Pip4p2 Pip5k1a Pip5k1c Pithd1 Pitrm1 Pkm
Pak1 Pla2g15 Plau Plcd3 Plekho2 Plod2 Plp2 Plpbp Plrg1 Plxnb2 Pml Pmm2 Pmpca Pmpcb Pms2 Pnpt1 Poc5 Poglut2 Pola2 Polb Pold1 Pold2 Pold3 Poldip2 Pole3
Pole4 Poln Polq Polr1b Rpa2 Polr1c Polr1d Polr1g Polr1h Polr1has Polr2b Polr2c Polr2f Polr2g Polr2h Polr2i Polr2j Polr2k Polr2l Polr3a Polr3c Polr3k Pomgnt1 Pop4 Pop7 Ppa1
Ppan Ppard Ppfia1 Ppib Ppic Ppil1 Ppil4 Ppm1g Ppme1 Ppp1r37 Ppp4r3b Prdx1 Prdx2 Prkar2b Prkrip1 Prmt5 Prpf31 Prpsap1 Prr12 Prr14l Prrc1 Psma2 Psma4 Psmb5 Psmb6
Psmc1 Psmc3 Psmd11 Psmd4 Psmd5 Psmg2 Psmg3 Psmg4 Pspc1 Ptdss1 Ptger4 Ptk2 Ptpn11 Ptpn12 Ptpn21 Ptprs Ptrh1 Pttg1ip Pus10 Pus3 Pvr Pwp2 Pygo2 Qki Rab11b
Rab22a Rab26os Rab2b Rab40c Rab5b Rab5if Rad1 Rad17 Rad21 Rad23a Rad50 Rad9a Rae1 Ramacl Rap1gds1 Raph1 Rarg Rasa4 Rbfox2 Rbis Rbm10 Rbm18 Rbm22 Rbm33 Rbm34
Rbm3os Rbm4 Rbm45 Rbmxl1 Rbsn Rcl1 Pan2 Reep3 Relch Reno1 Rexo2 Rexo4 Rfc4 Rfc5 Rfng Rhbdd1 Rhobtb3 Rhoc Rhou Riok3 Rmdn3 Rmp24 Rnaseh1 Rnasek Rnd3
Rnf115 Rnf121 Zfp36 Rnf149 Rnf151 Rnf167 Rnf181 Rnf187 Rnf20 Rnf25 Rnf34 Rnf40 Rnf7 Rngtt Rpa1 Rpain Rpap3 Rpe Rpf1 Rpf2 Rpl10 Rpl10a Rpl11 Rpl15 Rpl17
Rpl18 Rpl18a Rpl19 Rpl22l1 Rpl23a Rpl26 Rpl27 Rpl27a Rpl28 Rpl29 Rpl3 Rpl32 Rpl34 Rpl34-ps1 Rpl35a Rpl36 Rpl36al Rpl36a Rpl37a Rpl41 Rpl6 Rpl7 Rpl7l1 Rpl9 Rplp1 Rplp2
Rpp14 Rpp30 Rpph1 Rprd1a Rprd2 Rps10 Rps11 Rps13 Rps15 Rps15a-ps6 Rps16 Rps18 Rps19 Rps19bp1 Rps2 Rps20 Rps21 Rps23 Rps24 Rps25 Rps27a Rps27l Rps28 Rps29 Rps3
Rps3a1 Rps4x Rps5 Rps6 Rps7 Rps8 Rps9 Rpsa Rrn3 Rrp12 Rrp8 Rsl1d1 Rsl24d1 Rsrc1 Rsrc2 Rsu1 Rtcb Rtf2 Rtn3 Rtraf Rubcn Runx2 Ruvbl1 Rwdd4a Ryk
S100a10 S100a4 Sae1 Samhd1 Samm50 Sap30l Sart1 Sart3 Sass6 Sbno2 Scaf8 Scamp3 Scap Scarna13 Scfd1 Scyl1 Sdad1 Sdc4 Sdf4 Sdha Sdhc Sdhd Sec23a Sec23b Sec24b
Sec61a2 Selenoh Senp3 Senp6 Septin11 Septin7 Serac1 Serf2 Serinc3 Serp1 Sesn2 Sestd1 Setd3 Sf3a1 Sf3b3 Sf3b4 Sf3b5 Sfpq Sfr1 Sfxn1 Sh3glb2 Shcbp1 Siah1b Sidt2 Sin3b
Sinhcaf Siral2 Six4 Slc11a2 Slc18a1 Rfc1 Slc25a10 Slc25a11 Slc25a30 Slc25a44 Slc25a5 Slc25a53 Slc31a1 Slc35a4 Slc35b3 Slc35e1 Slc35e3 Slc38a6 Slc39a7 Slc3a2 Slc48a1 Slc72a1 Slf1 Slirp Slmap
Slx9 Smc2 Smc2os Smc4 Smc5 Smcr8 Smim15 Smim7 Smpd4 Smu1 Smyd4 Smyd5 Snapc1 Snapc4 Snf8 Snhg1 Snhg12 Snhg15 Snhg26 Snhg5 Snhg7 Snhg8 Snhg9 Snip1 Snora16a
Snora17 Snora24 Snora26 Snora28 Snora2b Snora3 Snora31 Snora33 Snora34 Snora41 Snora43 Snora44 Snora47 Snora52 Snora61 Snora62 Snora64 Snora65 Snora68 Snora69 Snora70 Snora74a Snora78 Snora7a Snora81
Snord100 Snord110 Snord12 Snord15a Snord15b Snord16a Snord17 Snord19 Snord1a Snord1b Snord2 Snord22 Snord32a Snord33 Snord34 Snord35a Snord35b Snord37 Snord38a Snord42a Snord42b Snord43 Snord45b Snord47 Snord49a
Snord4a Snord52 Snord55 Snord58b Snord61 Snord65 Snord68 Snord69 Snord7 Snord72 Snord73b Snord82 Snord83b Snord87 Snord91a Snord92 Snord93 Snord95 Snord96a Snord99 Snrnp200 Snrnp40 Snrnp48 Snrpb2 Snrpc
Snrpd1 Snrpd2 Snrpe Snrpf Snu13 Snx11 Snx12 Snx17 Snx2 Snx3 Snx4 Socs3 Spag5 Sparc Spats2 Spc24 Spc25 Spcs2 Spdl1 Spen Sphk2 Sppl2b Sprtn Sqstm1 Srfbp1
Srm Srp14 Srp72 Srpra Srsf2 Srxn1 Ssbp1 Ssna1 Ssr1 Ssr2 St6galnac4 St7l Stam2 Stard3 Stard4 Stard6 Stard7 Stk16 Stk36 Stk38 Stradb Stt3a Stx18 Stxbp5 Styx
Sub1 Sucla2 Sufu Sugp1 Sumo1 Supt3 Supv3l1 Surf1 Surf2 Swi5 Swt1 Syncrip Synj2bp Syt13 Szrd1 Szt2 Taf1 Taf2 Taf5 Taf7 Taf9 Tarbp2 Tardbp Tasp1 Tbc1d15
Tbc1d22a Tbc1d31 Tbcb Tbccd1 Tbce Tbcel Tbck Tbrg1 Tcf25 Tcf3 Tcf7l2 Tcirg1 Tcp1 Tcta Terf1 Terf2 Terf2ip Tes Tex30 Tfam Tfb2m Tfip11 Tfpt Tgds Tgfbrap1
Tgif1 Tgoln2 Thoc1 Thoc3 Thoc6 Thumpd1 Tigar Timm10b Timm22 Timm23 Timm50 Timm8b Timmdc1 Timp1 Timp2 Tk1 Tlk2 Tm2d2 Tm9sf1 Tma16 Tmed9 Tmem116 Tmem167b Tmem184b Tmem184c
Tmem186 Tmem201 Tmem203 Tmem208 Tmem258 Tmem60 Tmem63b Tmem65 Tmem69 Tmsb10 Tmx1 Tmx2 Tmx3 Tnfaip1 Tnfrsf1a Tnk2 Tnks Tnnc1 Tns2 Tomm22 Tomm5 Tomm6os Tomm7 Tomt Top3a
Topors Tor1aip2 Tpm1 Tpm4 Tpra1 Tpt1 Traf6 Traip Trak2 Trappc11 Trappc13 Trappc3 Trappc4 Trappc5 Trib1 Trim16 Trim39 Trim44 Trim46 Trim8 Trip13 Trip6 Trmt1l Trmt5 Trmt6
Trmt61a Trnau1ap Trnt1 Troap Trp53 Trp53rkb Trpc2 Trub2 Tshz3 Tsnax Tspan31 Tspan4 Tspyl1 Tsr2 Tsr3 Ttk Ttc1 Ttc13 Ttc19 Ttc23 Ttc9c Ttyh2 Tuba1a Tuba1b Tubb4b
Tubb5 Tubgcp4 Tubgcp5 Tufm Tusc3 Twnk Txndc12 Txndc17 Tyms Tyw2 Tzmp1 U2af1 U2surp Uba5 Ubb Ubc Ube2c Ube2d-ps Ube2d1 Ube2j2 Ube2o Ube2r2 Ube2s Ube3b Ube4a
Uba52 Ublcp1 Ubn1 Ubqln4 Ubr4 Ubr5 Ubr7 Ubxn1 Uhmk1 Unc50 Uqcc5 Uqcrb Uqcrc1 Uqcrq Urb1 Urb2 Urgcp Usp19 Usp32 Usp33 Usp38 Usp39 Usp48 Usp8 Utp11
Utp20 Utp25 Utp6 Vamp2 Vamp3 Vasp Vegfa Vkorc1l1 Vma12 Vma22 Vps16 Vps18 Vps26a Vps26b Vps26c Vps35 Vps37a Vps51 Vps52 Vti1a Wac Wars1 Wasf2 Washc5 Wasl
Wbp11 Wbp1l Wdpcp Wdr18 Wdr20 Wdr25 Wdr27 Wdr55 Wdr70 Wdr74 Wdr75 Wdr76 Whr1 Wtap Wwtr1 Xab2 Xbp1 Xlr Xpnpep3 Xpo1 Xpo6 Xpo7 Xrcc2 Xrn1 Xrn2
Yae1d1 Ybey Yipf3 Zbtb33 Zbtb39 Zbtb44 Zbtb6 Zbtb9 Zc3h10 Zc3h13 Zc3h3 Zcchc10 Zcchc17 Zcchc24 Zcchc9 Zdhhc16 Zdhhc3 Zdhhc5 Zdhhc8 Zfand2a Zfas1 Zfhx4 Zfp1006 Zfp101 Zfp106
Zfp113 Zfp142 Zfp213 Zfp260 Zfp280b Zfp319 Zfp35 Zfp36l1 Zfp36l2 Zfp408 Zfp426 Zfp46 Zfp516 Zfp553 Zfp606 Zfp62 Zfp638 Zfp672 Zfp697 Zfp7 Zfp703 Zfp719 Zfp799 Zfp866 Zfp871
Zfp933 Zfp948 Zfpl1 Zgpat Zik1 Zkscan3 Zmiz2 Zmpste24 Zmym2 Zmym4 Zmynd19 Zmynd8 Znfx1 Znhit3 Znrd2 Zpr1 Zscan29 Zswim3 Zswim7

Set: H3K79me3 C2C12 mm9
